Organism: Homo sapiens
Source: DIANA-TarBase v9

Targets supported by HITS-CLIP (11):
- AGO1 (argonaute RISC component 1)
- CTDSPL2 (CTD small phosphatase like 2)
- HIPK1 (homeodomain interacting protein kinase 1)
- PAFAH1B3 (platelet activating factor acetylhydrolase 1b catalytic subunit 3)
- PPP4R2 (protein phosphatase 4 regulatory subunit 2)
- PXDN (peroxidasin)
- ROR1 (ROR family WNT receptor 1)
- RPL35A (ribosomal protein L35a)
- SPATS2L (spermatogenesis associated serine rich 2 like)
- TRIP12 (thyroid hormone receptor interactor 12)
- UBE3C (ubiquitin protein ligase E3C)

Targets supported by HITS-CLIP, PAR-CLIP (3):
CCNB1 TMBIM6 TNRC6B

Targets supported by Luciferase Reporter Assay, Western Blot, qPCR (4):
- AKT3 (AKT serine/threonine kinase 3)
- CDKN1A (cyclin dependent kinase inhibitor 1A)
- TIMP2 (TIMP metallopeptidase inhibitor 2)
- PTEN (phosphatase and tensin homolog)

Targets supported by PAR-CLIP (67):
- SMAD2 (SMAD family member 2)
- RPS11 (ribosomal protein S11)
- NELL2 (neural EGFL like 2)
- TRIM22 (tripartite motif containing 22)
- ELF1 (E74 like ETS transcription factor 1)
- LAPTM4A (lysosomal protein transmembrane 4 alpha)
- H3C6 (H3 clustered histone 6)
- PPP2CB (protein phosphatase 2 catalytic subunit beta)
- MCM2 (minichromosome maintenance complex component 2)
- OTUD3 (OTU deubiquitinase 3)
- PLXNB2 (plexin B2)
- BTBD1 (BTB domain containing 1)
- RPP40 (ribonuclease P/MRP subunit p40)
- SAMTOR (S-adenosylmethionine sensor upstream of mTORC1)
- LATS1 (large tumor suppressor kinase 1)
- MDM4 (MDM4 regulator of p53)
- SQOR (sulfide quinone oxidoreductase)
- TSPAN6 (tetraspanin 6)
- POLR1E (RNA polymerase I subunit E)
- FNDC3A (fibronectin type III domain containing 3A)
- BRMS1L (BRMS1 like transcriptional repressor)
- NAA25 (N-alpha-acetyltransferase 25, NatB auxiliary subunit)
- TNRC6A (trinucleotide repeat containing adaptor 6A)
- DAZAP2 (DAZ associated protein 2)
- MAPRE1 (microtubule associated protein RP/EB family member 1)
- HMGA2 (high mobility group AT-hook 2)
- PIK3C2A (phosphatidylinositol-4-phosphate 3-kinase catalytic subunit type 2 alpha)
- RBPJ (recombination signal binding protein for immunoglobulin kappa J region)
- NFIB (nuclear factor I B)
- LIN28A (lin-28 RNA binding posttranscriptional regulator A)
- ZC3H14 (zinc finger CCCH-type containing 14)
- PFN2 (profilin 2)
- MED1 (mediator complex subunit 1)
- FLNA (filamin A)
- CRIM1 (cysteine rich transmembrane BMP regulator 1)
- SERTAD2 (SERTA domain containing 2)
- KMT2A (lysine methyltransferase 2A)
- GNE (glucosamine (UDP-N-acetyl)-2-epimerase/N-acetylmannosamine kinase)
- TRMT1L (tRNA methyltransferase 1L)
- ZNF202 (zinc finger protein 202)
- AP1G1 (adaptor related protein complex 1 subunit gamma 1)
- USP34 (ubiquitin specific peptidase 34)
- ENPP5 (ectonucleotide pyrophosphatase/phosphodiesterase family member 5)
- TCF7L1 (transcription factor 7 like 1)
- KBTBD2 (kelch repeat and BTB domain containing 2)
- RFX7 (regulatory factor X7)
- CPSF2 (cleavage and polyadenylation specific factor 2)
- TSR1 (TSR1 ribosome maturation factor)
- FAM135A (family with sequence similarity 135 member A)
- PTPN14 (protein tyrosine phosphatase non-receptor type 14)
- HECTD2 (HECT domain E3 ubiquitin protein ligase 2)
- DERL2 (derlin 2)
- STAT3 (signal transducer and activator of transcription 3)
- SUB1 (SUB1 regulator of transcription)
- SEPTIN2 (septin 2)
- TCERG1 (transcription elongation regulator 1)
- LCOR (ligand dependent nuclear receptor corepressor)
- ARID1B (AT-rich interaction domain 1B)
- RASL11B (RAS like family 11 member B)
- GSK3B (glycogen synthase kinase 3 beta)
- CNIH1 (cornichon family member 1)
- FANCM (FA complementation group M)
- RAB5B (RAB5B, member RAS oncogene family)
- BAZ1A (bromodomain adjacent to zinc finger domain 1A)
- RCOR1 (REST corepressor 1)
- AHR (aryl hydrocarbon receptor)
- RB1 (RB transcriptional corepressor 1)

microRNA: hsa-miR-519c-3p
